# 1-acylglycerol-3-phosphate O-acyltransferase activity

Organism: Escherichia coli K-12
Source: Gene Ontology annotations
Aspect: molecular function
Evidence codes: EXP inferred from experiment; IBA biological aspect of ancestor; IDA direct assay; IEA electronic annotation

Catalysis of the reaction: acyl-CoA + 1-acyl-sn-glycerol-3-phosphate = CoA + 1,2-diacyl-sn-glycerol-3-phosphate.

Genes annotated directly (2):
- plsC (1-acylglycerol-3-phosphate O-acyltransferase PlsC): enables, IDA PMID:27711229; IDA PMID:6351928; IDA PMID:9514885; IEA; 1 more
- yihG (1-acylglycerol-3-phosphate O-acyltransferase YihG): enables, EXP PMID:32403425; IEA

Identifier: GO:0003841
Synonyms: 1-acyl-sn-glycerol-3-phosphate acyltransferase activity; lysophosphatidate acyltransferase activity
Parent terms: is a acylglycerol O-acyltransferase activity; is a lysophosphatidic acid acyltransferase activity
